Organism: Bos taurus
Source: Gene Ontology annotations
Aspect: molecular function
Evidence codes: IBA biological aspect of ancestor; IEA electronic annotation; ISS sequence or structural similarity

Genes annotated directly (2):
- PRMT6 (protein arginine methyltransferase 6): enables, ISS; IEA
- CARM1 (coactivator associated arginine methyltransferase 1): enables, IBA; IEA

GO term: histone H3R2 methyltransferase activity
Catalysis of the reaction: S-adenosyl-L-methionine + (histone H3)-arginine (position 2) = S-adenosyl-L-homocysteine + (histone H3)-N-methyl-arginine (position 2). This reaction is the addition of a methyl group to the arginine residue at position 2 of histone H3.
Identifier: GO:0070611
Synonyms: histone H3R2 arginine methyltransferase activity; histone methylase activity (H3-R2 specific); histone methyltransferase activity (H3-R2 specific); histone-arginine N-methyltransferase activity (H3-R2 specific); histone-H3R2 methyltransferase activity
Parent terms: is a protein-arginine N-methyltransferase activity; is a histone H3 methyltransferase activity
